Organism: Homo sapiens
Source: miEAA, NPInter mature

microRNAs (2):
hsa-miR-342-3p, hsa-miR-377-3p

microRNA set: NONHSAG008519
